Organism: Danio rerio
Source: Gene Ontology annotations
Aspect: biological process
Evidence codes: ISS sequence or structural similarity

Genes annotated directly (1):
- plpp6 (phospholipid phosphatase 6): involved in, ISS

GO term: geranyl diphosphate metabolic process
The chemical reactions and pathways involving geranyl diphosphate, the universal precursor of the monoterpenes.
Identifier: GO:0033383
Synonyms: geranyl diphosphate metabolism; geranyldiphosphate metabolic process
Parent terms: is a phospholipid metabolic process; is a terpenoid metabolic process
